Organism: Xenopus laevis
Source: Gene Ontology annotations
Aspect: biological process
Evidence codes: IEA electronic annotation

Genes annotated directly (1):
- vps41.S (VPS41, HOPS complex subunit S homeolog): acts upstream of or within, IEA

GO term: endosomal vesicle fusion
The homotypic fusion of endocytic vesicles to form or add to an early endosome.
Identifier: GO:0034058
Synonyms: endosome vesicle fusion
Parent terms: is a vesicle fusion
